Gene set: HRI-mediated Signaling (GO:0140468)
Species: Homo sapiens
Database: Enrichr library GO Biological Process 2026
Set type: genes annotated to a Gene Ontology biological process
Resource: http://www.geneontology.org/

Genes (9):
- EIF2S1 (eukaryotic translation initiation factor 2 subunit alpha)
- OMA1 (OMA1 zinc metallopeptidase)
- DELE1 (DAP3 binding cell death enhancer 1)
- KCMF1 (potassium channel modulatory factor 1)
- ATAD3A (ATPase family AAA domain containing 3A)
- EIF2AK1 (eukaryotic translation initiation factor 2 alpha kinase 1)
- DDIT3 (DNA damage inducible transcript 3)
- UBR4 (ubiquitin protein ligase E3 component n-recognin 4)
- ATF4 (activating transcription factor 4)
